positive regulation of heparan sulfate proteoglycan biosynthetic process
Sus scrofa, Gene Ontology annotations

Any process that increases the rate, frequency or extent of heparan sulfate proteoglycan biosynthesis. Heparan sulfate proteoglycan biosynthetic processes are the chemical reactions and pathways resulting in the formation of the heparan sulfate proteoglycan, which consists of a core protein linked to a heparan sulfate glycosaminoglycan. The heparan sulfate chain is composed of the repeating disaccharide unit beta-(1,4)-N-acetyl-D-glucosamine-alpha-(1,4)-hexuronic acid.

Identifier: GO:0010909
Parent terms: is a regulation of heparan sulfate proteoglycan biosynthetic process; is a positive regulation of proteoglycan biosynthetic process; is a positive regulation of protein O-linked glycosylation
Regulates: positively regulates heparan sulfate proteoglycan biosynthetic process
Aspect: biological process
Evidence codes: IEA electronic annotation

Genes annotated directly (3):
- PXYLP1 (2-phosphoxylose phosphatase 1): involved in, IEA
- CTNNB1 (catenin beta 1): involved in, IEA
- TCF7L2 (transcription factor 7 like 2): involved in, IEA
